Organism: Homo sapiens
Source: DIANA-TarBase v9 (part 1 of 2)

Targets supported by AGO-IP, HITS-CLIP, PAR-CLIP, Western Blot, qPCR (2):
CROT, NPC1

Targets supported by Chimeric fragments (11):
AURKA EMILIN1 NUMA1 RPL37 S100A10 SCML1 SLC35F2 SOX4 TAF7 TAF9 ZNHIT6

Targets supported by Chimeric fragments, HITS-CLIP (27):
ACADSB, CAMTA1, CMTR2, CTTNBP2, CYP2U1, DCP1A, EED, EIF5, FAM216A, FEM1B, FHL1, GMNN, KMT2B, MCM3AP, MED24, PCF11, PDIK1L, PHF10, PPP1R14C, PRDX3, RASEF, SHISA5, SOAT1, SSH2, SUV39H2,
WDR20, ZNF45

Targets supported by Chimeric fragments, HITS-CLIP, PAR-CLIP (37):
- ANP32E (acidic nuclear phosphoprotein 32 family member E)
- ARID5B (AT-rich interaction domain 5B)
- C5orf24 (chromosome 5 open reading frame 24)
- CDC42BPB (CDC42 binding protein kinase beta)
- CDV3 (CDV3 homolog)
- CFAP97 (cilia and flagella associated protein 97)
- CSDE1 (cold shock domain containing E1)
- EIF1 (eukaryotic translation initiation factor 1)
- ENC1 (ectodermal-neural cortex 1)
- FAM168A (family with sequence similarity 168 member A)
- FAM199X (family with sequence similarity 199, X-linked)
- HNRNPA2B1 (heterogeneous nuclear ribonucleoprotein A2/B1)
- KLHL15 (kelch like family member 15)
- LARP4B (La ribonucleoprotein 4B)
- MAPK8 (mitogen-activated protein kinase 8)
- MDM2 (MDM2 proto-oncogene)
- MTHFD2 (methylenetetrahydrofolate dehydrogenase (NADP+ dependent) 2, methenyltetrahydrofolate cyclohydrolase)
- MZT1 (mitotic spindle organizing protein 1)
- NAA15 (N-alpha-acetyltransferase 15, NatA auxiliary subunit)
- NCOA2 (nuclear receptor coactivator 2)
- NOTCH2 (notch receptor 2)
- PIP4K2A (phosphatidylinositol-5-phosphate 4-kinase type 2 alpha)
- PRPF19 (pre-mRNA processing factor 19)
- PTGFRN (prostaglandin F2 receptor inhibitor)
- PURA (purine rich element binding protein A)
- SDE2 (spliceosome associated SDE2)
- SEC24C (SEC24 homolog C, COPII component)
- SKI (SKI proto-oncogene)
- TRIM28 (tripartite motif containing 28)
- TRIO (trio Rho guanine nucleotide exchange factor)
- UBE2W (ubiquitin conjugating enzyme E2 W)
- VAPA (VAMP associated protein A)
- VMA21 (vacuolar ATPase assembly factor VMA21)
- YWHAH (tyrosine 3-monooxygenase/tryptophan 5-monooxygenase activation protein eta)
- ZBTB43 (zinc finger and BTB domain containing 43)
- ZNF700 (zinc finger protein 700)
- ZNF703 (zinc finger protein 703)

Targets supported by Chimeric fragments, HITS-CLIP, PAR-CLIP, qCLASH (2):
HMGA2, ZNF281

Targets supported by Chimeric fragments, PAR-CLIP (10):
AKIRIN1, CDK16, DSC3, MAP3K21, PHF13, SMAD7, TENT5C, WDR83OS, ZNF30, ZNF711

Targets supported by HITS-CLIP (4004):
ABHD3, PIK3CB, CLOCK, CNTNAP5, BEND7, TRIM36, CAMK2G, LPAR1, RAB3B, HOMER1, RARS1, MYL9, DUS4L, DCAF7, TM9SF1, ZCCHC2, GTF2A1, TPP2, SLITRK3, UBA3, SLC10A7, MYO1B, PACSIN1, SAMD4A, SHH,
PPME1, CCDC136, CLDN10, ADD2, ZNF668, CHL1, SELENOT, ETV6, BARX2, CHSY3, VAMP2, PTPN3, GNAI1, CARS1, CEP76, MARCHF8, IARS1, PLP1, GGNBP2, C11orf87, ZNF543, MYLK, KCNJ9, TMEM65, SLC46A1,
ZNF251, ZNF619, SERINC3, KCTD3, AMMECR1L, ADGRB3, RFX3, MMGT1, SRSF2, POLDIP3, DENND11, USP42, HBA1, DNAH17, ZFTA, CERS6, ARMH3, AFF3, CX3CL1, ZCCHC24, FAM78B, ZNF780B, NSUN3, FTCDNL1, ASB6,
SERPINH1, ZNF573, RWDD1, RCC2, ITGB3, PI15, CRACD, SMYD5, TCAIM, ATP6V1G2-DDX39B, TUG1, SDHB, CSTF2, UCHL5, BAZ2B, ARHGEF3, LYRM1, BACH2, SEMA4D, TRO, FBRSL1, KLF6, PDAP1, STXBP3, SMG6,
RWDD3, SLC17A9, CCDC32, NDUFB9, FUT9, TM7SF3, AP5M1, ASXL3, ZNF331, HIC2, TENT2, ZNF280C, SIGLEC7, TTC19, IRF2BP2, STC2, YIPF3, ZC3H12B, LIX1, ENSG00000203546, CEP78, RTCA, SMC1A, ZNF34, DNM1,
PFKFB3, ENSG00000258677, CAPN7, ELOVL7, TNFRSF11A, MFN1, TGFBRAP1, BMPER, FRMD6, CCNH, SLC41A3, EEF2K, TJP1, UCKL1, TNFRSF11B, ARHGAP29, RFWD3, SCARA3, CCDC117, TPST2, TIAM1, PITPNA, RNF128, CDC73, BUB3,
SRP19, GORASP1, PMS1, GIPC1, GRM2, SLC7A6, GPR39, RAI14, ARHGAP27, PRPF4, PCCA, HOXA7, RMP64, ZNF142, GART, GLRA2, C5orf15, ACACA, CDK13, RGPD2, C21orf91, FRMD4A, MED20, CLCF1, TBL3,
PTPN21, TNFSF10, XRCC4, CD40, DNAJB6, RTL10, HTATSF1, PRKCZ, HAUS1, SLC35F5, ZNF792, PPP6R2, HPCA, CYP24A1, MED15, PGM2L1, ADGRL3, NUP43, CAT, SPTAN1, SLC1A3, UBAP1L, SLITRK4, ATP6V0A1, CHMP4B,
ASB2, EFNB2, SCLY, SEPTIN4, KLHDC7B, ALDH2, ARHGAP11B, DLGAP2, NTRK3, GABBR2, ALDH9A1, MCU, NAE1, DUSP5, ERMP1, ZNF181, ENSG00000258466, METRNL, BNIP3L, PPP2R5E, MTCH2, PHF3, DIAPH3, LAMA4, EIF4G3,
VPS35, ZC2HC1A, PCYOX1, IAH1, ARL15, AQP9, KIF14, ADAMTS12, DSTYK, SNRNP40, LHX1, SYNGR3, C14orf132, MRAS, ACTR10, SLC39A6, ANGEL1, XPR1, BTBD3, ATAD3B, CBR1, EOMES, NR2F2, ZNF793, SCN1A,
SEZ6, ZRANB1, POLR1E, STXBP6, FIGNL1, DDX46, LAMTOR3, AMER2, TOP3A, GLCE, EBF1, HDDC2, SMAD3, ZNF770, OLIG2, DPYSL3, IMMT, SLC41A1, STXBP1, ENSG00000272921, TAF1L, PLAGL2, HEATR3, FLRT2, CCNB1IP1,
HDHD2, SEC23IP, MCM3, PDE1A, VBP1, WDR26, HACD2, CYP4V2, DCAF6, CNTNAP4, TENT4B, RCAN2, DDX1, LETM1, SOX3, GYS1, ORC2, MMP16, C5orf22, TXLNG, RTEL1-TNFRSF6B, TRIM2, EVI5, FRRS1L, FST,
TRERF1, BRIP1, FAM8A1, SPIRE1, GLB1L, PDK3, ENSG00000284461, PGAP1, NUDT3, ENSG00000282034, DOCK9, PRKCI, ITPR1, CCT7, COG6, ENSG00000255872, PLPP1, ARHGAP12, IQGAP1, ATG7, SCHIP1, UHMK1, ATXN7L3B, INO80E, BAZ1B,
LRP1B, ATF7IP, PROSER3, PDZRN3, FMC1-LUC7L2, KHDC4, ENSG00000272741, TPTEP2-CSNK1E, ENSG00000259171, FEZ1, GRIA3, EPHB2, CBX5, SEPTIN11, ENSG00000285238, RBM42, ENSG00000276418, TMEM170B, NR2C1, GATAD2A, NUP54, UBL3, LY75, TIMM21, PHKB,
TTC4, ESR1, LIFR, WDR7, FXYD7, LARS1, TMEM196, RIPK1, PPP2CB, MSANTD7, STXBP5, ZBTB46, ZNF14, ASNS, GABRA4, MED14, SLC40A1, MYO5B, SBNO2, COTL1, NEK10, BCL2L13, PPIG, RAB11FIP4, JAKMIP1,
ELP2, KIAA0513, CRISPLD1, RNF144B, ERCC6, IPMK, NFATC2IP, LAMTOR5, GLUD2, THAP10, PRAG1, HSPA13, GOLGA7, HNRNPA1, TNIP1, ZFY, TSNAX, MCM9, GDI1, COX6B1, DGKG, VAMP3, KLHL22, APOL2, YEATS4,
DDAH2, ARPC1B, PPFIA4, ATP11C, TTC9B, HILPDA, PARVA, ENSG00000285130, LRRN3, STK39, RPS10-NUDT3, NT5C3A, SF3B3, TARS1, ATP5MC3, CHD8, COG5, CHMP2A, HTR5A, PDCD4, BMAL2, SRP9, AP2A1, OSBPL6, SNX25,
ACOT13, SMAD6, ME2, SNX2, TRAPPC8, LTN1, RNF216, VAT1L, TTL, EMB, KIF4A, CD99L2, LOXL4, NSMCE3, FAM76B, ZBTB22, ENSG00000285253, CDH11, MIA3, XRN2, STMN2, NCALD, PCDHA13, ENSG00000285635, ZNF697,
CWC27, VPS26A, CSGALNACT1, ZNF322, NUDT5, C11orf98, IFT80, EPB41L1, ELF5, MICAL2, INTS13, PSMA7, RPS6KA2, SIK1, ZMYM6, ARVCF, NDUFB5, HEXB, PEX26, UNC119B, NPTX2, SFSWAP, CREG2, ENSG00000285943, C2CD5,
SERF1A, MAL, ENSG00000290316, CEMIP, TRIM26, ENSG00000283761, PLPBP, MAP2, GIT2, TRUB1, CCNDBP1, KEAP1, INPP4A, CPLX2, SEL1L3, DESI2, PPP3CA, FASTKD3, PLCB1, TNS3, MED11, TRPM7, KIF13A, VAPB, IQCK,
DHTKD1, ANAPC2, SRPK2, PDZD11, STX4, NPHP3-ACAD11, CEPT1, KCNT2, ERAL1, GNG12, ZNF26, TIMP1, IMP3, UBA52, ACTR3, CDK5RAP1, TCTN3, GRIN2B, TES, KCNJ4, PPP1CB, FBXO41, CDH8, AC079447.1, CLDN1,
TRIT1, TM7SF2, TMEM230, AKAP9, DCTN5, UBE2E2, NETO1, CRNKL1, AMIGO1, KCNA3, BMERB1, SLC26A2, RNF214, GPR107, TTC28, HMCN2, SYNJ1, SERP1, ENTPD6, KLHL4, IDH3B, NCKAP5, CIRSR, IGFLR1, CCNJ,
HGSNAT, PCDHA4, EAF1, NBAS, CD44, ENSG00000267228, CPOX, THBD, RUFY3, DELE1, LPAR4, SZT2, HSD17B12, LRP1, ITGB5, TXNDC15, TDP2, KDM4C, PRMT9, ZNF286A, GALC, MECOM, RAP1B, ZNF140, SMS,
TFDP2, GBP3, DHX36, TMEM107, TXNL1, ZNF501, ARL5A, ARFGAP3, MARF1, RAB4A, HLA-E, VMAC, RNASEH1, PCNX2, ADAMTS8, PCDHA10, ZFYVE9, DLK2, UVRAG, SHROOM3, NADSYN1, PDGFRA, ZNF227, NAT10, ANXA7,
DHX8, AGFG1, HMCN1, ARID1B, VHL, SYT11, MAPK10, SLC45A3, RBFOX1, JAK1, ZNF671, MYT1L, GAD1, HECA, VPS13B, ENSG00000290263, EXOC3, FGF14, SLC4A4, ZNF879, G2E3, SLC35B2, ACSL6, KIF13B, PRELP,
SOX6, EIF2B4, SALL1, SAMD1, KCNN2, GABRB1, PKP1, SEPHS2, CHN1, ELMO1, JAG1, ATP10D, ZNF674, MRTFB, COL4A1, CPSF3, ZBTB2, EXOC1, RPL28, STC1, REXO2, ENSG00000288520, GUCY1B1, RET, CAMK2N1,
ZFP37, SORCS1, CDAN1, RARG, RAB1A, NT5C1A, MBTPS2, LAMC2, C3AR1, FXR2, ZMAT4, ARHGAP21, TGFBR1, FAM43A, FAM169A, AFP, KIF20B, CLCN3, YWHAZ, RNASE6, FAM13C, RIC3, CUL5, ABCA2, TRAF4,
ASB3, GPR180, SEC24D, P2RY12, TIMM10B, OXA1L, ANTXR1, MPPED2, BOK, VPS36, HEXIM1, USP7, MDGA2, RNF115, THY1, ZNF25, VPS35L, ENSG00000261611, PCDHGA10, HABP4, IER3, MTURN, TLE4, FGD6, ELFN2,
CCL2, FANCD2, ABHD5, CIAO2A, LGR4, PCDHGC5, CLTCL1, KANK2, HS3ST4, PPP1R12A, TPPP, RAB5IF, SLC44A1, PRKCD, MED23, COG7, CXXC4, GHITM, SEC62, CDKL2, MAGEH1, COA5, STAC, LNPEP, ZNF736,
ZNF563, PHKA1, KAT7, IFIH1, ARID4A, MASTL, GRAMD1A, LGI1, SYNE1, SFT2D1, TFB2M, GGCX, GABBR1, MEIS2, SSR2, MEDAG, TBC1D19, RELN, STMN4, C4orf46, SLFN11, CD53, ABCD3, RASGRP1, GNA12,
NAPB, ARMCX5-GPRASP2, ENOX1, ITGA9, TLCD5, GDE1, MMACHC, EIF3M, FAM204A, KCNK6, ASTN2, MYO5C, PLA2R1, EFNA2, SMAD4, SEMA3D, LAMA5, PIGX, BTBD8, ENSG00000284946, RNF141, TOP2A, MOB1A, POLA1, SLAIN1,
LYNX1, ZNF528, SLC4A10, KLF5, LAMP5, EFNB3, TLN2, DET1, ENSG00000286185, POU3F2, ADAMTS4, FBXL19, APOOL, UBE2Q2, SIPA1L2, LYSMD3, SPAG7, MRPL30, GATD1, ENSG00000288721, GABARAPL1, H2AC20, CDK5R1, AGRN, ITSN1,
SNUPN, PCDHGA12, EDNRB, PGRMC2, CKS2, C12orf43, SNX5, GPR85, ZNF567, COG1, TRIM9, TEX264, CHMP4A, NDEL1, GPM6B, RASSF2, ZNF383, APPL2, TIMM44, TMEM50A, TRIM56, ICA1, MAN2C1, FLRT3, KYNU,
COL12A1, FAM131B, RAB7A, PIP4P1, HAUS3, TOR1AIP2, ZIC4, VPS39, PHF20, SOWAHC, NPC2, ASAP1, PSD, PSMD11, LRRTM2, POLR1F, MRPS27, SF3B1, SMIM10L3, KDM4B, DNAJC27, ENSG00000263809, EIF4EBP2, NUB1, ZNF32,
DDX31, CPEB2, OAT, ADAMTS6, ADGRF5, RNF14, SLC16A2, PTH1R, DEPDC1, SORBS1, EXTL2, RIOX1, ITIH5, CYP7B1, SENP6, CPNE4, ADARB1, PDCD10, PRKCA, PITRM1, TKT, MAST2, ADGRL4, ACSL1, TBK1,
CAPRIN2, GALNT13, NBPF8, SERPINE2, CYP51A1, RNF31, ACLY, ENSG00000258539, ODC1, NDUFA10, ENSG00000262660, TDRD7, SPRYD7, NUDT2, LDLRAP1, SNX30, RIMKLA, DNAJC2, AKIRIN2, PJA1, ISOC1, DYM, CUL3, FHL2, ENSG00000100101,
SPG11, DLC1, NEIL3, ELL2, EIF2AK1, DGCR8, HNRNPH2, USP16, DOCK3, CEP70, TMEM64, TRPC7, PELI1, NRARP, ATG4B, ENSG00000173867, PCSK5, GFM1, TM4SF1, SORCS2, WDR11, POLR3B, MIOS, PGAM1, POM121C,
RORB, NEMP2, GRIN1, PRXL2B, NEDD9, NUP160, PRKCB, ATXN2, RAB2A, MDN1, ERG, CACNG3, SFT2D3, LCP1, TM2D3, ZFAND6, TRAF6, CDC23, PHF8, DENND2B, CACNA2D2, ING4, RPE, ENSG00000280571, PEX5L,
C8orf88, BMPR2, RAMP1, SPATA2L, PIGS, ZNF396, ENSG00000248751, WDR19, INVS, CNDP1, NIPA1, WDR43, PTK2, CLCN5, ARL5B, EIF4E, SCFD1, MCTP1, ARL14EP, TMA16, CLASP1, RAB6A, GRB10, IGF2R, ZNF646,
SH3GL2, AP3B1, SUGP1, DPP6, PPIP5K1, MACF1, PTPRE, CELA2A, DPH1, DDX10, RGS5, RSPH3, WWOX, ARMH1, ZNF615, TGM2, GRB7, THOC1, RND2, B3GALT2, DDX21, PTPRZ1, MAGI1, TIGD1, SSH3,
COQ9, EIF3E, BCLAF3, UTP14C, LMO2, RSBN1L, ARX, TMEM63A, MLH1, CD47, ANGEL2, GRIK5, PPP1R18, PCYT1A, PEX3, MAP2K4, ATG4A, ROBO2, PPP2R5C, ST3GAL5, PPP1R11, SUMO2, COG2, ULK1, PTGES3,
LZTFL1, IGFBP4, SCN9A, EPHA3, FOXO3, NDUFA5, HBEGF, PGAM4, CTDSPL2, LETMD1, CNTNAP2, JMY, LHX6, GRAMD4, FAM91A1, LRRCC1, MEX3C, GOLGA1, PARP14, THSD7A, OPTN, DUSP10, ZFP28, WASHC4, THSD4,
SERPINB2, BECN1, USP32, SLC35B3, KALRN, CRISPLD2, DTD1, MATN2, LDLRAD4, DACT3, VAMP4, PLAA, STAM2, LPP, SH3RF1, CYFIP1, SLC29A4, FBXO5, ITGAV, ENSG00000255330, GBE1, CACNG2, ANAPC13, CACHD1, YWHAE,
FERMT2, ZNF503, DYNLL1, RPS6KA3, UGGT1, GGPS1, DCUN1D3, GPR137C, POLK, PRRC2B, TMPO, HARS2, RHOT1, PTCH1, TAX1BP3, PTPRU, RNMT, KDM1B, MSL2, TTYH1, ACAA2, DENND2D, DERPC, FLII, SLC71A2,
FMO2, TC2N, SASH1, PCDHGB1, ERBB4, TTLL7, TCEAL1, HSPE1-MOB4, STIM1, MRPL50, H1-0, KMT5A, LTV1, AKAP13, LRFN3, ENSG00000288725, PYGL, DYNLT1, VCF2, NGDN, GLIPR1L2, HECTD4, RRM2B, CDC37L1, LRRC28,
ACER3, RBM3, MTCL3, ASPH, AGGF1, MRPS30, ODR4, GMEB1, SFRP1, TASOR, GATB, TAF15, MIF, PTCD3, GIGYF2, KCNJ3, CHD7, NUP93, MAOB, TRIM38, TADA2A, SRP68, ZNF827, GPRIN3, FAM220A,
TMEM97, EDIL3, MTOR, ENSG00000257921, PPA1, KCND3, ADCY6, LAMC1, MAGT1, VPS28, NPTN, EIF2S1, EMC4, PELI2, ARHGAP23, MTCL1, SLC35F1, GTF2H1, ADISSP, NRXN1, TANK, RASGEF1A, PCDHGA6, MYH10, PDS5A,
ZNF623, H4C13, AACS, ATAD2B, HSDL1, PPP4R1, CADM3, MRPS28, GPR27, FSAF1, KDM1A, THAP12, WASF2, PPP1R3C, ABCE1, CDC40, DNAJB12, ZNF441, GLI2, ENSG00000289027, LNX1, NOS1AP, ARL2BP, NAV2, INTS3,
NHP2, PACRGL, SF3B2, NDFIP1, ST6GALNAC5, UBL5, FOXC1, SLC8A1, BRPF1, HAUS6, TARDBP, SP4, GALNT18, ARHGAP18, CNOT6L, SMIM17, EXOSC9, LZIC, CCN2, ROCK1, JARID2, HPX, SRPK1, NPTXR, MYB,
DMD, RGS17, EPB41L3, RNF146, DCLK2, EPAS1, ENSG00000284952, FIP1L1, KAT6B, GRPEL1, FOXP4, SUOX, CTDSP2, EXOC8, NUDCD3, GARS1, CAPZA1, SH3BGRL3, CACNA1B, ERBIN, ENSG00000251357, PUS7, GAPVD1, RAD51C, TMEM18,
PDHB, USP9Y, GPCPD1, SH3BGRL2, DEMA1, DSCAM, PALS1, ERCC1, ST3GAL2, LYPLA1, SCG3, EEF1E1-BLOC1S5, CC2D1B, FXYD3, SEMA3C, SALL2, SEC31A, ZNF445, CAMK2A, DBN1, CELF5, LOC128706666, CAMK2D, IBTK, CDR2L,
NEK3, PCDHA2, BDH1, GEMIN5, ENSG00000289360, PCGF3, PAIP2B, ENSG00000285526, IPO8, DKK3, VAMP1, GNAQ, EVI2A, SEZ6L, ZNF385B, NBEAL1, SECISBP2, OSR2, TENM3, KDM3A, UQCRC1, MTFMT, OPCML, NDRG3, FEZF2,
NT5C2, MME, MAPK13, ATF6, GTF2E2, PALM2AKAP2, HEPACAM, ELMOD1, NDUFB11, SNX18, TENM4, NBPF19, RFC4, TRAM2, TTLL11, CTHRC1, TMEM106B, SPCS1, CSGALNACT2, IFRD1, SLC25A4, LTBP1, CARNMT1, WDR59, TGFB3,
MAP9, PFKFB4, EOGT, F13A1, SMAD5, MAP3K4, PMF1, FOXG1, LLGL1, ADAMTS1, FOXO1, STARD13, ATF1, YY1AP1, ABLIM1, TFG, SORL1, TAGLN3, MALSU1, STXBP4, CCDC171, TMEM245, CRY1, NOP53, ATXN10,
FAM24B-CUZD1, TAOK2, CCND3, SLC38A4, SETD2, DUSP19, POLR3H, SLC6A15, FHOD3, SEPTIN9, FAM171B, MYEF2, CLCN4, ITGB8, CHST9, TBC1D1, TDG, TM2D2, AGO4, XPNPEP3, UGGT2, TNFRSF21, KIF3B, RFPL2, E2F7,
NPEPPS, DNAH9, MIPEP, CCNT2, CCDC28A, BOP1, DOCK7, NT5DC1, ZCRB1, CRTC2, AKAP1, DGKD, ANO7, EP400, RGS12, RBMS3, PIK3C3, PSAT1, SOCS6, DHX15, OSMR, ENSG00000266302, CHURC1-FNTB, SPRING1, LRRFIP1,
REPS2, FCGBP, WDR25, HECW2, INF2, THAP11, UBA7, RBM38, MMD, SULF2, ADGRB1, NFE2L1, TTF2, SNN, GOT2, RRP15, SS18, KCNH7, NPNT, ARFIP1, SHTN1, TRMT1L, BNIP2, RGS7, H2AC12,
PITPNB, TTLL3, GOLGB1, SETD1B, ARHGAP26, HIPK1, IL6ST, TSFM, CDH13, FXR1, RAPGEF4, DSCC1, EFNA4-EFNA3, TAFA1, SIGLEC9, SYNGAP1, ANK3, RPAIN, MAP1A, USP6, CRBN, RALYL, ABI3BP, TIMCC, TIGD5,
MAST3, DOT1L, MVD, INTS14, LYAR, TMEM8B, PIP4P2, UBE4B, DSEL, UBA2, POF1B, ADGRA3, ZNF335, ZNF777, KIRREL3, ZNF326, PKNOX2, AREG, EXOC6B, TINAGL1, PDHA1, INTS5, APBB2, PGAP3, BTG3,
HOOK3, LIG3, ENSG00000256500, DOP1A, LYST, SRSF3, SP2, PDE7B, CALCB, ZNF454, ADI1, HSDL2, UBE2O, KDM6A, ARHGAP35, TSPAN3, CFAP20, ENSG00000286132, UBE2F-SCLY, ENSG00000255639, USP54, DR1, DUSP3, CCPG1, XPC,
SSRP1, TMSB4X, RALGPS1, R3HDM1, CDC14C, SUPT6H, INPP5K, IRAK3, CASKIN1, ENSG00000286001, MRPL51, COX20, IFT74, PUM2, ORC6, ENPP4, ENSG00000283228, PRMT5, SLC2A12, ZNF75A, ENSG00000283782, LMAN1, CYB5R4, ABCA5, CAMK1D,
WIPI1, ZNF84, RGS3, ARL3, DOK6, TRPV2, NIPSNAP2, MPI, MTDH, ENSG00000273217, PHF20L1, CAVIN2, SCRN1, COQ10B, FAM13B, KIF11, CCDC13, DCHS1, KCNQ5, TEX15, COX5B, MROH7-TTC4, SYBU, EFNA3, HERPUD2,
ELAC1, PGLS, ZNF141, TRAF3, TMEM120A, FRMD5, CPNE2, HMOX2, PLOD1, BEND6, HSD17B7, DROSHA, ASB1, TGFBI, DUSP28, ZDHHC17, GRM8, MRPS10, NFASC, ATXN7L1, BCL2, CACNB4, SLC25A16, PCDHA11, SVIL,
GAS2L3, MRPS17, MUL1, NCAM1, UNC5D, GLT8D1, IREB2, HOMEZ, NEGR1, PAK5, CYP2R1, UTP18, RPGRIP1L, RALGDS, ALG8, ELAPOR1, CCT5, KDSR, SKIL, PCMT1, MAD2L1, PCDHB3, GLRA3, DPP9, EIPR1,
LIMA1, C1orf74, AKAP17A, ENSG00000259529, CALN1, ASNSD1, ADGRL1, MEST, ACO1, ZNF449, LRRC59, NKTR, DGLUCY, CCNA2, SELPLG, TOGARAM1, FAM219A, TTC32, PLA2G4A, SLC25A1, GLMN, HSP90B1, SLIT3, RNASE2, ADAP1,
NPRL3, PRKACB, P3H1, FKBP15, SEC23A, GOLGA3, TRIB2, SACK1B, TDRD3, CHID1, KIF1B, TSR1, FOXA1, CRELD1, SEMA3E, NALF1, NECAP1, SELENOO, RBM26, C2orf72, GTF2F2, KIT, ENSG00000264668, HSPA2, SEMA6D,
TBCK, PPP4R4, AEBP1, SUGP2, RSRP1, TAF2, AGPAT1, SLC25A44, CTSL, NUCKS1, FAAP24, FKBP7, ARHGEF12, BRD1, PTX3, TMEM150C, SRD5A1, KCNK1, WSB1, METAP1, NUTF2, EHF, TACC1, GLUL, PHYHIPL,
VSTM2B, ORC5, ABCF2-H2BK1, ZNF791, TMEM87A, PLEKHA1, LRP4, PCDHAC1, SLC27A1, GEMIN4, MON2, SMU1, TMBIM4, ENSG00000261582, SCAMP2, GUSB, AHNAK2, PTPN23, CCT6A, APPBP2, ZNF407, MTMR11, ATP8A2, NEUROD6, DAAM2,
RFK, GPR37, CWC25, MFSD2A, ATE1, FTSJ1, SERPING1, PARN, AMPH, COMMD8, CUX1, ZNF24, PQBP1, CRACDL, SLC2A3, NR6A1, USB1, HCN1, ENSG00000290315, SERPINI1, GPHN, GNB5, FBXO8, PPP1R13B, DYNC2I2,
KCNA4, CDKAL1, TTC21B, SYMPK, SPAST, GLRB, PCDH12, CELSR2, WIPF2, CDKN1C, CCDC66, PDCD6IP, VCPIP1, TBC1D30, HLA-DRB1, GLG1, PIK3R2, RDX, CENPI, BTF3L4, PARP6, LRFN5, FREM2, PACS2, USP11,
GSPT1, RPL9, SURF4, ADCY1, BCAM, TCP11L1, KMT5B, PRKRA, ENKUR, ZNF8, GTF3C1, ST3GAL4, BBS2, KLHL23, PLS3, MED17, ST13, ENSG00000256206, PCSK1, SMAP1, SLC25A3, TRAPPC13, NETO2, GABRG2, ESCO1,
UQCRB, PTGES, ADCY9, RCC1L, DCPH1, NDUFAF4, PTCHD1, ROMO1, KANSL2, PCDHA3, CNOT6, TRIM24, PDZD2, SRR, KPNA5, TRAPPC11, KIF21B, ENPP2, PCDHA6, POMP, ZNF583, WDR48, RPL26L1, ATG5, COX19,
SDC3, FER, NSA2, ZNF595, ZNF536, MRPL13, E2F4, ULK2, TOM1L2, TENM2, ZNF558, CD2AP, AGA, CCND2, RALA, KIF3C, CDKL3, TBX3, SMPD1, OXCT1, PLEKHM3, HIRA, SFXN2, ENSG00000286268, SYNM,
ZNF667, PCDH11Y, MGRN1, MPDZ, TMF1, RNF20, GNS, DTX3, CCNI2, NCOR1, AK5, HSPA4L, NCAM2, UROS, ABAT, FOXJ2, SLC17A6, FRY, UNC79, DOCK5, ANAPC4, CCDC7, WDTC1, FANCI, SCAPER,
DENND5B, ZDHHC9, ITGA1, MAT2A, LIPE, PSMA4, MTMR7, DARS1, EML4, USP20, PTP4A1, ACIN1, CDH12, ISG20L2, MAML2, DCTN1, SIRAL1, PDIA4, CSPP1, ENSG00000288550, HLF, CELSR1, RCAN1, CTBP1, FCHO2,
DDX49, CFAP43, PCDHAC2, HTR2A, SERTAD3, PCDH7, UNC5CL, IARS2, ZSCAN12, ENSG00000267699, MTR, ERAP1, STARD7, ENTPD3, CARD10, CDCA7, PGK1, ENSG00000289700, MYH15, IRF6, CEP192, AP4E1, SPRY3, RARA, NOTCH3,
DISP1, HELZ, GREB1L, UNC13C, SLC25A36, ZNF234, GLYR1, RAB40B, CNOT2, BBS7, ACTL6A, RAB5B, ADD3, WDFY2, DEF6, ACSL5, PHIP, PLK4, SCN1B, TTC9, ELOVL4, FSBP, NDUFA9, R3HDM4, KRT222,
SSH1, JPH4, NTM, SLX4, EIF2S2, TRIM8, ZFAND4, STK40, ZFP41, H3-5, FBXL5, PDGFA, UACA, CLSTN2, ZBTB8A, EIF2B3, LARP1, PAPSS2, DECR1, ENSG00000267120, POLH, RPS9, ZNF557, TRIM33, SLC7A14,
LLGL2, ZNF569, POLR3C, PIANP, NPY, CHUK, RIGI, GDPD1, RPS20, HEATR5B, GPR63, COP1, LOC128092248, MTUS1, ANO3, TXNDC5, CHD5, B4GALNT1, AHSA1, RAI1, MT-ND1, SOWAHA, SLC7A11, ELK4, SLC25A25,
VPS37A, EXOSC2, ZNF426, CAMK2B, DTYMK, MRE11, CDR2, LCORL, PDZD4, SLC33A1, PJA2, BEX4, ENSG00000285000, PHF14, DOLK, EMC2, ZNF100, ARHGAP19-SLIT1, SCN2A, GPR88, PLXNA2, NCAPD3, MOSPD2, ATP2B1, ACAP2,
FBXO25, TBC1D32, ARHGAP20, ADCY2, COL5A2, LGI2, NUS1, ATP2B4, BRIX1, IGSF3, DNAI4, DNAAF5, BAALC, GALNT3, IVD, TP53INP2, USP24, SUPT3H, KIF21A, ZNF592, BLOC1S5-TXNDC5, MRPL20, KLHDC3, CDC42BPG, LHFPL2,
TOPBP1, RASGRF1, SLC25A42, IGFBP1, PALS2, KIF1A, EPB41L2, UBP1, GFRA1, IVNS1ABP, ZBTB5, RECK, WIPF1, PLEKHA8, F11R, CLTB, AKTIP, RALGAPB, CUL4B, TAB3, GRK3, GOLGA8H, DNAJC12, ENSG00000288684, RBM27-POU4F3,
GTF2A2, ARHGEF15, TWSG1, ZNF385A, NTHL1, TAF4, KLHL9, PRIMA1, DIDO1, ADAM32, AP1AR, SDAD1, NOVA1, UBR2, GALNT6, ENSG00000285827, TOP2B, EGLN1, TNKS, ABI1, SCN8A, EEF1A2, LIN54, SLIT1, POLDIP2,
TBC1D12, JMJD6, SLF1, SNRPE, PAXIP1, LAPTM4B, SOX2, SEMA5A, SLCO5A1, RBFOX2, PHC2, CADM2, MFAP1, EGR3, GABPB1, KIF5A, THADA, LUC7L3, ACSF2, TMX3, MARK1, CASD1, BARD1, FHL3, PXN,
OTULIN, CCDC82, NPDC1, TCP11L2, IL1RAPL1, PLAUR, STX7, KCTD12, LIN7A, ARL4A, RPL36A-HNRNPH2, ZYG11B, VWF, ABI2, MSH2, TPM3, SLC35A5, ATRN, ACSS1, PRRC1, PREX2, HNRNPR, MEF2C, DNMBP, EPHB1,
ZNF23, TAS2R20, LONRF1, DHX9, RBM10, CASC3, TF, STRN3, RBM14-RBM4, TMCC3, DUSP14, NFXL1, INSIG2, CMTR1, CTNNAL1, ZC3H6, TPR, AASS, RHPN2, DCC, KCNA6, SLFN5, TGFBR3, TTC13, RAPGEF6,
TRIP11, WDR75, RRP36, PPT2-EGFL8, ROBO1, ZBED1, ZNF704, TWF1, STT3A, PHF2, ERC2, TUBGCP5, ABCB10, AFG2A, ACTR2, ENSG00000270149, AQR, ENSG00000141979, BTRC, SLC2A13, CDH18, APPL1, PRLR, ABCB1, IFT46,
NEURL1, KL, HDX, AKAP7, LRRC55, DPP10, WASHC2C, DMPK, COPB2, RPS6KB1, ANKRD18A, TFAP2C, ATP2B3, MPHOSPH10, KDM5B, RIOK3, APMAP, SIX1, UNK, STEEP1, PSIP1, ENSG00000255432, HMG20A, ENSG00000257767, PTGR3,
CPT2, MT3, ZNF124, PCDHGA1, KITLG, MAP3K9, RAB27B, SPG21, SCN2B, IQCJ-SCHIP1, RPLP1, ZNF267, DYNC2I1, AP3M2, BCCIP, RSU1, WRNIP1, NUDCD2, UBE2R2, DOCK4, RAP2A, DUSP6, EPC2, CRTAC1, TRIM44,
UQCRHL, GPR153, SLCO1A2, CLPTM1L, MRPS22, EML6, PRSS1, RANBP3L, PIAS2, EEF1A1, MPP1, CPD, FKBP2, DNAJC24, TBC1D23, ACOX3, PYCR3, SRM, DUSP4, PML, TMTC4, ZNF844, EVL, STIM2, MED7,
VEPH1, LONRF2, PRTG, MYNN, VWDE, SIAH1, MRPL4, PRDM6, TLCD4, RASA3, HIVEP1, IFT70B, DNM2, MPP7, HNRNPL, GCC2, MYO1E, HDAC7, SNX14, ZBTB26, OTUD1, ZNF287, LNX2, PIK3R4, CDC42,
FBH1, NISCH, MRRF, MPHOSPH9, SYTL5, ZDHHC14, NCAN, MCTS1, FBXO9, PAICS, CSMD3, IL34, CRISP3, DNM3, BICRAL, SEH1L, NRCAM, UQCRFS1, SUMO1, ZBTB42, ENDOG, CCNYL1, RBL1, TP63, DOCK10,
FAT3, CACNA1E, PAQR8, CAPN1, OTOGL, ANKRD34C, HLTF, APAF1, ENSG00000288591, PHF19, CD109, DCAF8, OSBPL1A, H2BC21, FRAS1, ZDHHC23, PHYKPL, FGF12, MAST4, RGMA, STARD3, NIPSNAP1, MYO19, ARHGAP44, FBXO36,
SUV39H1, ATG3, AMER1, PELP1, RND3, MVP, MIS18BP1, ABCB7, BTAF1, LRIG1, USP48, TTC17, RNASE4, NFIX, CKB, ECHDC1, SEPTIN7, HEXA, BBS4, SEPSECS, ALDH7A1, NHSL2, TAX1BP1, ATF6B, RPLP0,
ATP6AP2, CRYL1, SORCS3, RAB14, HLA-DMB, GATA2, CFAP68, CHMP1B, LACTB, SUSD1, PDK4, DYNC1I2, ST8SIA3, ZNF506, DUSP18, BRAF, TESK1, MAGED1, DNAJC13, SLC39A9, SETMAR, PCDH1, COL3A1, FRMPD3, USP4,
SEC22B, RHNO1, RNPS1, RUNDC1, L1CAM, TTC8, PHACTR2, ICE1, TRIM3, SLC2A4RG, ZNF410, DCLRE1A, PCLO, POMGNT2, EIF5B, SIRT1, TRIR, ANKRD50, PLXNA4, MID2, MAGEE1, MAPRE1, MRTFA, ZSCAN31, TNS1,
NRF1, LOXL1, CTNNBIP1, SALL3, SMG5, XIAP, TBR1, SIKE1, RALBP1, SPG7, CACNA2D1, TMED8, NUP133, CHST10, CMSS1, CASTOR1, REEP5, HHIPL1, PITPNM2, ACVRL1, TMEM267, KCNJ6, SLC9A3, CD4, KCNMA1,
UFL1, DDR1, PRP4K, UBXN4, TRHDE, ENSG00000249773, CLASP2, SPTLC1, NAGK, RGPD4, PHLDA1, GRIN2A, RRAGC, RPS29, ALG10B, RASA2, KIAA0408, P3R3URF-PIK3R3, MAP3K1, SLC35D1, FGFR3, SYT14, DCAF12, SNRPN, HERC2,
PSMD4, TMEFF2, IL17RA, RAP1GDS1, EFCAB13, NCS1, GOLGA6L9, DNAH7, ENSG00000256646, UVSSA, SUN1, ACVR1B, PARG, HTR1A, CNTN3, AKAIN1, ZFHX4, ABCC10, NNT, RAB23, GABRA1, MLC1, IRS1, CPB1, FGF13,
MARCHF1, CABYR, PXDN, SHANK2, NOL4, PRXL2A, RANBP6, MDM4, ZCCHC7, IGSF9B, NBR1, TMCC1, CREM, ADCYAP1R1, EMP1, CUEDC2, PHTF2, ROR1, TAFA2, PSMG1, KCNK3, PTS, KLHDC4, PSEN1, GPM6A,
FOXRED2, TOMM20, PEG3, STK32C, P3H4, TUBA1A, NSMCE2, MRPS18C, SGPP1, CACNA1C, TMEM178B, ANKRD24, POGLUT3, PTPRO, ENSG00000267618, NEDD1, HNRNPM, RAB39B, P2RX7, SAR1A, NRN1, NMNAT2, NEB, ALS2, NDN,
TUB, COPA, GON4L, ZHX3, MPG, NDFIP2, CFLAR, CCDC80, KCNC3, MED29, IL1R1, SMPD4, RASGEF1B, COBLL1, CCDC18, RPS6KC1, PCDHA1, GNPNAT1, ATMIN, UBASH3B, MSH3, ATL1, INPP5F, ADGRD1, SDCCAG8,
CTBS, LMNB1, CTBP2, KLHL2, NR4A3, RNF138, FEN1, SLC25A40, TPMT, PCDH8, NSUN6, PRPSAP2, ABCB8, PNMA2, PCGF2, CDKN2C, CHRDL1, AKAP6, SPOCK1, KPNA4, FBXO30, TRAF7, PIKFYVE, CIRBP, ZNF324,
PHETA1, ADAM10, ARPC4-TTLL3, HSF2, PTCD1, ERN1, RAD21, FCHSD2, SLC7A3, H2AC4, MAP3K7, PANX1, TBC1D20, GOLIM4, ENSG00000289694, TAF5, CHCHD10, SENP2, CCDC71, TSPAN7, GPI, SIN3B, SAMHD1, NCDN, DSTN,
CPNE6, BAIAP2, LIX1L, STX1B, RC3H2, SSX2IP, DDX18, EHBP1, IPCEF1, DCX, ANKHD1, CHCHD1, WDR89, OSBPL5, KIF26B, ZC3H4, FGD4, WDR91, EDNRA, AXL, MYH9, HS3ST3B1, TSC1, MRPS5, SPPL2B,
C4B, LRIG2, ATP5F1E, RBMS1, GLOD4, SEC11A, TRAPPC14, SYNRG, AEBP2, FRMD7, EIF1AY, CMTM6, LPIN2, ENSG00000285897, CDK5, GTF2H5, PTPN4, ENSG00000288841, RNASE3, ENSG00000255835, SCAI, DIRAS1, USP15, SLC7A2, SDSL,
TMOD2, CEP120, MBLAC2, PC, RBMX2, SMAD9, ENSG00000287694, COPG1, BCAS3, ANKRD10, EIF3I, GABRB2, IDS, CCSER2, HP1BP3, KCNA1, WDR44, DZIP1, DDX39B, ERP44, ENSG00000288711, TYRO3, SNX19, SH3KBP1, ABCC9,
RUNX1T1, DUSP12, FGF9, FBLN7, GNL2, POGLUT1, PPARGC1B, CDK7, NANS, IFNAR1, ZNF177, CTCF, EPG5, PPAT, VEGFA, RABGEF1, C1QC, IL12A, ENSG00000259753, MGAT4A, CALHM1, BACC1, DDX60L, VXN, PTCHD4,
ATP6V1H, SV2B, DERA, CCDC137, SPATA7, OLA1, ITGA5, ARHGAP39, ANKS1B, LONP2, HSD17B11, AMH, NIFK, MAGED2, TDRD1, VWA5A, STAT4, IRF2BPL, KCNAB2, SS18L1, GREB1, APBA1, NLK, HTRA1, SPOCK2,
C2CD3, VPS26B, CTNNA2, STX16-NPEPL1, ZDHHC21, PDLIM7, HNRNPA0, BICD1, MDFIC, TCEAL7, MTSS1, POMK, UBA6, VPS11, NDUFS8, TMEM167A, COA6, PHF21A, UCHL1, CDH5, SMOC1, PNMA8C, INA, MNS1, MELK,
ADH1B, IPO13, MBOAT7, CA12, ENSG00000241489, NUP35, MTMR4, SHBG, RAPH1, TAGAP, NOL11, CCDC186, PMS2, FAIM, DNAJC16, USP10, CWF19L2, MGLL, JADE2, ST18, XRCC2, APBB1, SRSF5, PRKAR2B, SAMD12,
MED12L, MTMR6, TVP23B, SAMTOR, ZNF398, NPEPL1, COL6A2, HINFP, RBMXL1, PSMA5, SV2A, HS2ST1, BRCA1, ZBTB24, RNF2, CNOT8, PECAM1, PCP4, ENSG00000281938, CNTN4, TSR2, FEM1C, NOS2, USP37, SNPH,
ZNF483, ADAM23, ST8SIA6, MBD2, SCOC, PLIN3, TSC22D1, ZNF610, OLFM2, LEPROT, SYT16, C9, PCDHA12, ALDH1A3, ATP6V1D, PTPRD, ZBTB21, NEIL2, NUDT16L1, BLOC1S5, ANKRD12, PDE4D, PRUNE2, TLE3, CHKA,
FAM107B, GLO1, UGT8, MIMS1, ZNF189, TAF3, NUP85, AFAP1, GNA13, GRM5, TAGLN, PCID2, ARPP19, MIDEAS, STN1, PLCXD3, PLXDC2, TRIM59-IFT80, DIMT1, PIP4K2B, DNAJA4, RBBP6, SYNPR, CAMK4, EFNA5,
SFPQ, PLEKHG1, CHPF, SSBP2, ARL8A, WDR3, ATP11B, ZBTB16, ZNF226, PDE4B, ECD, IFT20, DNAJB11, RANBP9, QSOX1, TALDO1, CTSB, MYO16, SLC25A24, PSMD6, ENSG00000259522, SUPV3L1, DGKI, GLRX, TCTN1,
OXNAD1, ARFGEF2, LRRC8E, CLIC1, RPS6KA6, BSDC1, ARHGEF10, PDK1, GTPBP1, ARFGAP2, SRSF11, HACL2, RPP30, ARFGEF3, ENSG00000254692, SLC4A5, PDE8B, VWA2, MAEL, ZNF317, PCDH17, TOR1A, TSHZ1, ST6GAL2, HMGXB3,
SAP18, ASXL1, ICE2, AGTPBP1, ZMYND11, ADO, ITFG1, DCAF11, HIBCH, RNF152, ANGPTL2, HACD3, ENSG00000258529, LARP4, NBEA, SLC12A6, KIAA1549L, ANKDD1A, GOLM2, SPATA18, DNAJC10, MGAT3, LRRN1, ASPM, LSM14A,
NTPCR, ZNF460, HECTD1, SARNP, HMGN4, ITGB1BP1, CDK12, GCNT2, MRS2, TUBD1, ADAM28, KCTD11, LMX1B, FAM135B, ENSG00000273155, NEFM, ARK2C, FGFRL1, TMED2, BRWD3, RASGRF2, CTSS, ENSG00000256566, ENSG00000289720, COX11,
VEZF1, PRKD2, POLQ, ATP5MF-PTCD1, RSF1, FBXL16, ORMDL1, FAM184B, SCAP, TGFB2, OSBP2, TM6SF1, HACE1, ORC4, ZEB2, CLIP4, ZNF804B, ZFP91-CNTF, USP25, MTHFD1, IL13RA1, JUNB, UPRT, SLC52A2, CNN3,
EPHA6, VDAC3, KCNH1, PAXBP1, NDRG4, SPTLC2, SLC22A5, MACROD2, KCNIP4, PABIR1, UTRN, KIF4B, KLHL12, KIAA1549, RNF112, MFSD6, MTF2, ITCH, ZNF605, MACO1, PEAK1, COMMD2, ENSG00000228144, SGTB, LRRC7,
APH1B, NT5DC2, CADPS2, ANKS1A, RIMS2, ATXN7L3, EIF3J, SULT2A1, ZCCHC8, MATR3, ADGRF1, ITGA2, LRP6, QNG1, CITED2, CSF3, PRDM8, AURKAIP1, DCUN1D4, PSME3IP1, DOCK2, CHRM3, DEPDC1B, EXTL3, SEM1

microRNA: hsa-miR-33a-5p
